Dysautonomia familial
Homo sapiens, miEAA, MNDR precursor

microRNAs (186):
hsa-let-7b, hsa-let-7c, hsa-let-7d, hsa-let-7e, hsa-let-7g, hsa-mir-100, hsa-mir-106a, hsa-mir-106b, hsa-mir-10a, hsa-mir-125a, hsa-mir-126, hsa-mir-127, hsa-mir-129-2, hsa-mir-130a, hsa-mir-130b, hsa-mir-132, hsa-mir-134, hsa-mir-135b, hsa-mir-139, hsa-mir-140, hsa-mir-141, hsa-mir-142, hsa-mir-143, hsa-mir-145, hsa-mir-146a,
hsa-mir-146b, hsa-mir-148a, hsa-mir-148b, hsa-mir-149, hsa-mir-150, hsa-mir-152, hsa-mir-154, hsa-mir-155, hsa-mir-15a, hsa-mir-15b, hsa-mir-17, hsa-mir-181c, hsa-mir-183, hsa-mir-185, hsa-mir-186, hsa-mir-18a, hsa-mir-18b, hsa-mir-190a, hsa-mir-191, hsa-mir-192, hsa-mir-193a, hsa-mir-193b, hsa-mir-195, hsa-mir-197, hsa-mir-199b,
hsa-mir-19a, hsa-mir-200c, hsa-mir-202, hsa-mir-203a, hsa-mir-204, hsa-mir-20a, hsa-mir-20b, hsa-mir-21, hsa-mir-210, hsa-mir-212, hsa-mir-214, hsa-mir-215, hsa-mir-219a-1, hsa-mir-22, hsa-mir-221, hsa-mir-222, hsa-mir-223, hsa-mir-224, hsa-mir-23a, hsa-mir-23b, hsa-mir-25, hsa-mir-26b, hsa-mir-27a, hsa-mir-27b, hsa-mir-28,
hsa-mir-296, hsa-mir-299, hsa-mir-29a, hsa-mir-29c, hsa-mir-301a, hsa-mir-301b, hsa-mir-302a, hsa-mir-302b, hsa-mir-30b, hsa-mir-31, hsa-mir-32, hsa-mir-323a, hsa-mir-323b, hsa-mir-324, hsa-mir-328, hsa-mir-330, hsa-mir-331, hsa-mir-335, hsa-mir-337, hsa-mir-339, hsa-mir-340, hsa-mir-342, hsa-mir-345, hsa-mir-34a, hsa-mir-34c,
hsa-mir-361, hsa-mir-362, hsa-mir-363, hsa-mir-365a, hsa-mir-367, hsa-mir-369, hsa-mir-370, hsa-mir-374a, hsa-mir-374b, hsa-mir-375, hsa-mir-376b, hsa-mir-376c, hsa-mir-377, hsa-mir-379, hsa-mir-381, hsa-mir-382, hsa-mir-409, hsa-mir-410, hsa-mir-411, hsa-mir-423, hsa-mir-424, hsa-mir-425, hsa-mir-431, hsa-mir-433, hsa-mir-450b,
hsa-mir-452, hsa-mir-454, hsa-mir-455, hsa-mir-483, hsa-mir-485, hsa-mir-487a, hsa-mir-487b, hsa-mir-489, hsa-mir-491, hsa-mir-493, hsa-mir-494, hsa-mir-495, hsa-mir-500a, hsa-mir-501, hsa-mir-502, hsa-mir-503, hsa-mir-505, hsa-mir-511, hsa-mir-517a, hsa-mir-518d, hsa-mir-518f, hsa-mir-519e, hsa-mir-520e, hsa-mir-523, hsa-mir-532,
hsa-mir-539, hsa-mir-541, hsa-mir-542, hsa-mir-545, hsa-mir-548b, hsa-mir-551b, hsa-mir-570, hsa-mir-574, hsa-mir-576, hsa-mir-579, hsa-mir-589, hsa-mir-590, hsa-mir-597, hsa-mir-598, hsa-mir-616, hsa-mir-625, hsa-mir-628, hsa-mir-629, hsa-mir-642a, hsa-mir-651, hsa-mir-652, hsa-mir-654, hsa-mir-655, hsa-mir-660, hsa-mir-671,
hsa-mir-708, hsa-mir-744, hsa-mir-758, hsa-mir-885, hsa-mir-888, hsa-mir-889, hsa-mir-93, hsa-mir-95, hsa-mir-98, hsa-mir-99a, hsa-mir-99b
